Disease: platelet-type bleeding disorder 20
Species: Rattus norvegicus
Database: Alliance of Genome Resources disease annotations
Description: A blood platelet disease characterized by autosomal dominant inheritance of increased bleeding tendency, thrombocytopenia, decreased platelet dense granules and ATP secretion, and impaired megakaryocyte maturation that has material basis in heterozygous mutation in the SLFN14 gene on chromosome 17q12.
Identifier: DOID:0111055
Synonyms: autosomal dominant thrombocytopenia with platelet secretion defect; BDPLT20; SLFN14-related condition
Parent terms: is a autosomal dominant disease; is a blood platelet disease; is a Inherited Blood Coagulation Disease; is a Hemorrhage
Evidence codes: IEA electronic annotation

Associated genes (1):
- Slfn14 (schlafen family member 14): implicated via orthology, IEA based on SLFN14 (Hsa)
